Organism: Gallus gallus
Source: Gene Ontology annotations
Aspect: biological process
Evidence codes: IEA electronic annotation

Genes annotated directly: involved in, IEA (4):
- LRPPRC (leucine rich pentatricopeptide repeat containing)
- SLIRP (SRA stem-loop interacting RNA binding protein)
- PNPT1 (polyribonucleotide nucleotidyltransferase 1)
- MTPAP (mitochondrial poly(A) polymerase)

GO term: mitochondrial mRNA polyadenylation
The enzymatic addition of a sequence of 40-60 adenylyl residues at the 3' end of a eukaryotic mitochondrial mRNA primary transcript. Mitochondria contain both stabilizing and destabilizing poly(A) tails.
Identifier: GO:0097222
Parent terms: is a mitochondrial RNA processing
